negative regulation of mitotic centrosome separation
Caenorhabditis elegans, Gene Ontology annotations

Any process that stops, prevents, or reduces the frequency, rate or extent of centrosome separation.

Identifier: GO:0046603
Synonyms: down regulation of mitotic centrosome separation; down-regulation of mitotic centrosome separation; downregulation of mitotic centrosome separation
Parent terms: is a negative regulation of cell cycle process; is a regulation of mitotic centrosome separation
Regulates: negatively regulates mitotic centrosome separation
Aspect: biological process
Evidence codes: IMP mutant phenotype

Genes annotated directly (2):
- hcp-3 (Histone H3-like centromeric protein hcp-3): involved in, IMP (happens during WBls:0000006; happens during mitotic cell cycle) PMID:11402065
- hcp-4 (HoloCentric chromosome binding Protein): involved in, IMP (happens during WBls:0000006; happens during mitotic cell cycle) PMID:11402065
